# WAY-382380

Organism: Homo sapiens
Source: Probes & Drugs

Targets (4):
- ALDH1A1 (aldehyde dehydrogenase 1 family member A1): biochemical pActivity 4.8
- KMT2A (lysine methyltransferase 2A): biochemical pActivity 4.8
- MAPT (microtubule associated protein tau): biochemical pActivity 5.2
- MEN1 (menin 1): biochemical pActivity 4.75
